microRNA set: RNA destabilization (GO:0050779)
Species: Homo sapiens
Database: miEAA, GO Annotations indirect mature

microRNAs (75):
- hsa-miR-2681-5p
- hsa-miR-8070
- hsa-miR-30e-5p
- hsa-let-7f-5p
- hsa-miR-4999-5p
- hsa-miR-15b-5p
- hsa-miR-4538
- hsa-miR-125a-5p
- hsa-miR-1277-5p
- hsa-miR-374a-5p
- hsa-miR-5681b
- hsa-miR-151a-3p
- hsa-miR-101-3p
- hsa-miR-31-5p
- hsa-let-7a-5p
- hsa-miR-498-5p
- hsa-let-7d-5p
- hsa-miR-183-5p
- hsa-miR-5692c
- hsa-miR-203a-3p
- hsa-miR-379-5p
- hsa-miR-10b-5p
- hsa-miR-29b-2-5p
- hsa-miR-6797-3p
- hsa-miR-4453
- hsa-miR-218-5p
- hsa-miR-576-3p
- hsa-miR-5692b
- hsa-miR-6885-3p
- hsa-miR-876-3p
- hsa-miR-18b-5p
- hsa-miR-4797-5p
- hsa-miR-125b-5p
- hsa-miR-100-5p
- hsa-miR-3529-5p
- hsa-miR-484
- hsa-miR-380-5p
- hsa-miR-18a-5p
- hsa-miR-369-3p
- hsa-miR-1914-3p
- hsa-miR-190a-3p
- hsa-miR-450b-5p
- hsa-miR-92a-3p
- hsa-miR-6083
- hsa-miR-4718
- hsa-miR-26a-5p
- hsa-miR-4536-5p
- hsa-miR-1537-5p
- hsa-let-7b-5p
- hsa-miR-615-3p
- hsa-miR-93-3p
- hsa-miR-3927-3p
- hsa-miR-5011-3p
- hsa-miR-3163
- hsa-miR-196a-5p
- hsa-miR-17-5p
- hsa-miR-323a-5p
- hsa-miR-10a-5p
- hsa-miR-30c-5p
- hsa-miR-30a-5p
- hsa-miR-410-3p
- hsa-miR-335-5p
- hsa-miR-30b-5p
- hsa-miR-106b-5p
- hsa-miR-374b-5p
- hsa-miR-651-3p
- hsa-miR-140-5p
- hsa-miR-205-3p
- hsa-miR-6076
- hsa-miR-4795-5p
- hsa-miR-3133
- hsa-miR-6831-5p
- hsa-miR-563
- hsa-miR-4666b
- hsa-miR-30d-5p
